Organism: Homo sapiens
Source: Harmonizome dataset Pathway Commons Protein-Protein Interactions
Set type: interacting protein
Association: protein-protein associations from low-throughput or high-throughput protein-protein interaction data
Measurement: association by data aggregation

Genes (378):
SDC2, FMR1, DDX17, GLI1, RPL19, EPB41L1, H2BC7, NUMA1, UBA5, SNU13, ENY2, H4C6, SRSF10, SIN3A, CWC15, DEK, YARS1, ALDOA, CCNL2, SCAF1, MAGOHB, HADHA, H2AC14, RPL3, SEPTIN7,
RGS10, EIF4A3, CSNK2A1, SRSF8, KMT2A, PCGF5, RNF111, MYC, SRRM2, SRSF9, CLPP, GRK5, MAT2A, ZC3H14, NRF1, H2BC17, TCOF1, ARK2N, H1-2, PRKCI, H2BC12, PGAM5, UBC, RPL13, RPL6,
NEK9, HSP90B1, H2BC5, DDX39A, NRP1, TSR2, H3C2, DCAF7, SNW1, YWHAE, RBBP4, CCNL1, RPL10, SMAD4, CHTOP, COIL, S100A9, YTHDC1, KEAP1, SMARCA5, SMARCB1, ZC3H11A, SMU1, MATR3, SRSF7,
SAFB, GTF3C1, HDAC2, RPL7A, KRT9, TUBA1B, UPF3B, SSR3, HYOU1, SURF4, SRRM1, ZRANB2, WDR5, NAF1, H2BC12L, RPL15, SRSF3, SF3B2, PIP4K2B, CDK11A, ARMC6, AP2B1, H2AZ1, NBR1, H2AC25,
MAP1B, DDX21, PRPF40A, ALYREF, BCR, DHX15, DES, H2BC14, UBE2R2, WDR77, GABARAPL2, ACIN1, SCML1, YWHAZ, PRMT5, SQSTM1, SAP30, SETD1A, H2BC26, PNN, ERH, GID8, RYBP, DPY30, PCBP3,
PRP4K, SUFU, CWC27, RPS6, HNRNPC, PRMT1, CRNKL1, H3-3A, H2BC18, THRAP3, RPL8, GLI3, DDX19B, BCAS2, SSRP1, SMARCC2, KRT1, RBM8A, SMAD3, RPS3, GSPT1, TAF2, GTPBP4, EFCAB14, SNRNP40,
RPL26L1, ILF3, H2AC1, GLS, VCP, DDB1, DHX8, SUMO2, CUL1, EPB41L3, NKAP, RPL24, CCDC9, CSNK2A2, EIF3J, CLNS1A, FBRSL1, DNAJA1, LLGL1, TFPI, SON, NCSTN, SMAD2, PRPF8, PSIP1,
H2AC21, YAF2, PRPF6, PYM1, PIP4K2C, RPS24, RPL28, ATAD3A, EIF2B4, YWHAG, RBFA, RPL17, AUTS2, ANK2, HNRNPH2, EIF3B, SLC25A5, H2AC4, EIF2B2, ATP5MG, PLRG1, SNRNP200, HIRIP3, IK, HNRNPH1,
RPL21, RPL26, CDC5L, CASC3, RRP1B, TAF1, HSPB1, RPL13A, RNF2, H2BC11, EIF3E, AP3M1, IPO5, RPS8, HNF4A, MLLT3, U2AF2, SAP30BP, ZNF687, VANGL1, OSBPL10, DKC1, YWHAB, RPN2, PCGF3,
VIM, SDAD1, H2AC6, EBNA1BP2, YWHAQ, NIPSNAP2, HDAC1, ILF2, AP3D1, NFIA, TRA2A, CWC22, H2AC20, DNAAF5, PRPF19, SRSF11, TPR, KANK1, PPIE, DDX39B, SNRPD3, CDC40, H3-4, HNRNPM, SUPT16H,
EPB41L2, CDK11B, DYNLL1, MAX, H2AC19, VTN, KRT14, RBM22, DPP3, NEDD4, SCOC, EMD, TADA3, NOL12, KIFBP, SRSF6, NKAPD1, H2AC13, SART1, SNRPD2, H2AB1, MMP2, AP3B1, SNRNP70, RPL18,
BRD2, RPS9, CCDC59, CADM1, HSPA1B, DDX3X, H2BC1, SF3B1, TTBK2, HNRNPA1, HAGHL, MAGOH, NOLC1, YWHAH, RPS15, YBX1, RPS3A, PSAP, H3C15, SRSF12, CLPB, WRNIP1, FYTTD1, H2BC15, HSPA12A,
H2BC9, BMI1, RALY, RANBP9, ADNP, GPATCH8, TRA2B, RNPS1, H2AC12, SEPTIN2, DDOST, LYAR, SRSF4, NIPSNAP1, CDK2, RBM14, RBM39, IKZF1, AP3S1, GPATCH2, RPL4, KRT16, MACF1, NSF, PHGDH,
CLINT1, NCLN, CSNK2B, U2AF1, YBX3, HNRNPF, PIP4K2A, H2AX, H2AC7, GPC4, POLE2, WDR18, SEPTIN6, MYO1C, EFTUD2, WDR26, RBBP7, SF3B3, POLDIP3, ZC3H13, NUP93, SUZ12, WDR62, ZC3H18, DCAF1,
TRIM55, RPL7, FBRS, PLA2G12A, AQR, H2BC3, RING1, HADHB, CALR, ATXN10, SNRPB, PRRC2C, BCLAF1, ATG4B, HNRNPU, SRSF1, RPS11, SF3A1, H2BC21, SRSF5, SRRT, DCPH1, H2BC13, SRSF2, C1orf35,
TMEM160, IRGQ, XAB2

Gene set: SAP18
Sin3A-associated protein, 18kDa. Histone acetylation plays a key role in the regulation of eukaryotic gene expression. Histone acetylation and deacetylation are catalyzed by multisubunit complexes. The protein encoded by this gene is a component of the histone deacetylase complex, which includes SIN3, SAP30, HDAC1, HDAC2, RbAp46, RbAp48, and other polypeptides. This protein directly interacts with SIN3 and enhances SIN3-mediated transcriptional repression when tethered to the promoter. A pseudogene has been identified on chromosome 2. [provided by RefSeq, Dec 2008] (NCBI Entrez Gene Database, 10284)
Link: http://www.ncbi.nlm.nih.gov/gene/10284
